Organism: Saccharomyces cerevisiae S288C
Source: Alliance of Genome Resources disease annotations
Evidence codes: IEA electronic annotation; IMP mutant phenotype; ISS sequence or structural similarity

Associated genes (4):
- MIP1 (DNA-directed DNA polymerase gamma MIP1): implicated via orthology, IEA based on POLG (Hsa)
- VPS13 (membrane morphogenesis protein VPS13): implicated, IMP PMID:31943017; ISS based on VPS13D (Hsa) PMID:31943017
- ALA1 (alanine--tRNA ligase): implicated, ISS based on AARS2 (Hsa) PMID:31705293
- NTE1 (lysophospholipase): implicated via orthology, IEA based on sws (Dme)

Further genes annotated to more specific terms (61):
RET1, SEN1, MDJ2, YTA12, YMR085W, YFH1, PAM18, TOP1, MAS2, KRS1, CEX1, SSA3, DRS2, CDC55, TUB2, ELO2, SPT15, SSA4, TDP1, TEL1, ELO3, ATG7, AFG3, THG1, TSA1,
BRF1, POL30, CYM1, ATP6, SEC4, MRE11, SGF73, PKC1, PUF3, CCH1, TAH1, EFT1, ENV9, MDM1, RFC1, GFA1, IST2, MEC1, VPS41, COQ8, PBP1, DML1, DRN1, HNT3, YMR084W,
SSA2, CTR86, SSA1, NOP56, HDA1, EFT2, VPS30, SIL1, TSA2, ATG5, TPP1

Disease: cerebellar ataxia
A hereditary ataxia that is characterized by ataxia originating in the cerebellum.
Identifier: DOID:0050753
Synonyms: adiadochokinesis; cerebellar ataxias; Cerebellar Dysmetria; Cerebellar Hemiataxia; Cerebellar Incoordination; Cerebellar Incoordinations
Parent terms: is a hereditary ataxia; is a Spinocerebellar Ataxias
Child terms with annotated genes: autosomal recessive cerebellar ataxia (33); hypomyelinating leukodystrophy 8 (1); cerebellar ataxia, neuropathy, and vestibular areflexia syndrome (1); mitochondrial myopathy and ataxia (1); cerebellofaciodental syndrome (1); 3-methylglutaconic aciduria type 5 (2); familial hemiplegic migraine 1 (1); Gordon Holmes syndrome (1); autosomal dominant cerebellar ataxia (23)
